Organism: Homo sapiens
Source: Harmonizome dataset GWASdb SNP-Phenotype Associations
Set type: phenotype
Association: gene-phenotype associations by manual GWAS curation
Measurement: genetic association by data aggregation from genome-wide association and other genetic association studies

Genes (593):
HLA-DRA, IL23R, STAT4, TSBP1, LPP, ATG16L1, NOTCH4, TNXB, BLTP1, OTUD3, ATXN2, ITGAM, HLA-DPA1, ERBB3, BAG6, TAP2, MCCD1, CARINH, HLA-F-AS1, EHMT2, CLEC16A, HLA-DMB, C2, NAA25, CD58,
NKX2-3, ETS1, CTSH, HLA-DQA2, HLA-DQB2, IL13, HLA-DRB4, EVI5, TAGAP, ZGPAT, CFB, TRAF1, TNFRSF1A, TNFSF14, AHI1, TNPO3, LACC1, BTNL2, PUS10, TNIP1, HLA-DQA1, TNFAIP3, GSDMB, CEP43, MST1,
MMEL1, GLIS3, BACH2, ANKRD55, CD86, SIRPG, IL2RA, HLA-DMA, CCR6, CD69, IFIH1, PRKD2, CYP24A1, METTL1, CDSN, PSORS1C1, POU5F1, CTLA4, STAT3, CBLB, SP140, PTPN2, TNFSF15, TCF19, KIF1B,
SLC30A7, BANK1, ACKR1, RNF5, BRD2, NCOA5, SPRED2, PPT2, CDKAL1, ZMIZ1, STAT2, LOC100506459, ITLN1, JAZF1, INAVA, ATXN2L, HORMAD2, AGAP2, SBNO2, DHX16, ICOSLG, AGER, TIMMDC1, CD247, MALT1,
CD6, IGF2, PHRF1, ZNF767P, MAPK1, DKKL1, SKAP2, ICOS, RNASEL, HLA-DPB1, PXK, PLEK, PVT1, ARHGAP31, CD40, CLECL1, SPATA2, MPV17L2, MERTK, CD226, C6orf15, ADAD1, SLC15A2, BATF, CIMAP1B,
IL7R, UBASH3A, CTNNA3, MLANA, ZFP90, LOC100506047, SLC44A4, IL17REL, MACIR, FAM107A, HLA-F, RPS6KB1, KCNMA1, SOX5, ZBTB46, MANBA, PRRC2A, HSPA1L, WHR1, LEKR1, MGAT5, EPS15L1, SKIC2, HCG22, HACE1,
PRKRA, GRB10, SPEF2, LOC100294145, NELFE, SAE1, AK5, SUMF1, MSH5, PDZRN4, MYNN, MPHOSPH9, SNHG28, TMEM39A, CLSTN2, SYK, PVR, ZNF433, VAV2, ARHGEF10, KIF21B, GPC5, TRIM31, KANK1, MUCL3,
CSMD1, ASAP1, LINC01551, NDFIP1, DNAJB11, RAPGEF5, FCRL3, RPL5, RREB1, RELN, NRXN1, FHIT, MOG, PCDH7, C1GALT1, CHST12, EGFL6, ALPK2, NLRP11, TRIM2, PLCL2, CARMIL1, SLC24A3, TIAM1, TOGARAM2,
PCSK5, TLL1, DNM3, YWHAG, MET, AXDND1, OPCML, TG, GGT1, RBMS3, KPNB1, IL12A, LOC100506023, NCKAP5, GPR75-ASB3, SAMD12, POPDC3, VTI1A, POU2F3, TGFBR3, DDX39B, IMMP2L, HSDL1, ETV6, CDH18,
DYSF, DIPK1A, ELMO1, ERBB4, PHACTR2, HS6ST3, TRIM10, NRG1, HDAC9, SDCBP2, ST6GALNAC3, NXN, RBFOX1, TBC1D4, CLDN14, RNF213, PARD3B, TNKS, SMAD3, EFNA5, APBB1IP, MCTP2, CNDP2, GRM7, DGKQ,
DPPA2, PKIA, HEMK1, MAML3, CCHCR1, NKAIN2, GATC, CYFIP1, ALDH1A2, EVA1A, HSD17B2, CD300A, CNTN6, ZNF423, WNT16, NSD1, CASK, COL27A1, OSBP2, RSPO2, SLIT3, NPHS2, DENND1A, ERG, LRRC4C,
PSORS1C2, ANKRD26P3, GRIK1, GALNT17, CTNND2, STX8, E2F5, MAGEB10, TNP2, TRAPPC9, LOC388210, CACNA2D1, CPVL, MUC22, PTCHD1-AS, CPE, KSR2, ARHGEF12, CADM2, MUC21, SYN3, ZBTB20, CRACD, CPNE4, AACS,
RIN2, BABAM2, ARHGEF3, TRIM26, ASB3, APOM, DNAAF4, A2ML1, PLXNA2, ROBO2, IL6, NCF4, EPHA6, SFSWAP, LOC158435, RPS6KA1, ARHGAP17, PPP3CA, ZFP69, IL7, RAB3B, HNRNPLL, RRP1B, ALK, ARMC9,
GFI1, KDM4C, AGBL1, TSPAN16, IRAK2, GRIK4, GIMAP1-GIMAP5, DSCAML1, NOL10, TENM4, CENPM, AGPAT1, CHODL, NPAS3, C1QB, WLS, SUSD3, DOCK2, SORBS2, CADPS2, FBXO32, USP8, HPGDS, LRRK1, UNC5B,
PTGER3, CTNNA2, ICAM3, PDZD2, CDH11, TTYH2, IL12RB2, HAPLN1, COL25A1, PAK5, TAFA1, MXD1, HDGFL3, DIAPH1, CYB5B, LOC440600, KLRB1, CCDC170, DSCAM, STK39, LUC7L, SLC22A12, NRXN2, CCND3, FAM3C,
LRP5, CPED1, TMPRSS6, HROB, SLC2A9, FUBP3, ABO, G6PD, SP7, JAG1, SH2B3, SMG6, AXIN1, MPP7, MARK3, HFE, HOXC4, RPS6KA5, IDUA, LIPC, RCL1, PSMD3, TNFRSF11B, ABCG2, ALPL,
NME8, PNPLA3, GP1BA, MARCHF8, IP6K3, GCKR, DCDC1, GPLD1, THPO, MAPT, ESR1, TNFSF11, GPATCH1, PRKAG2, PDXDC1, SLC14A2, TNFRSF13B, THRB, USF3, TIMM23, ALDH2, CPN1, TMEM263, DOCK7, FMN2,
ALDH7A1, HBA1, DENND4A, TMEM79, FERRY3, CSTA, BRAP, ABCF2, SAMM50, MEF2C, UBE2L3, CRHR1, STK24, WDR72, SPTBN1, FTCDNL1, HDAC5, CDK6, ADAMTS18, COL4A2, TERT, XPO7, RPS11, LRP2, PRKCE,
MECOM, RAP1A, TYMP, CCDC162P, NRCAM, MIMS1, RGS14, TBC1D8, AKAP6, TFR2, CETP, RSPH14, XKR9, BAZ1B, ENPP3, OSBPL1A, SOX6, MMP26, ITGA4, CKAP5, FARP1, IBSP, GALP, LOC100133286, DOK6,
TNR, LOC100507377, CTNNBL1, NCAPH2, MMP25, EPO, MCM8, IL21R, PTK7, LRP4, RERE, CNTNAP2, ETFB, TBC1D1, SHISAL1, PIGZ, WDFY4, NUFIP1, GPALPP1, SLC2A11, RYR3, CDK5RAP2, TBC1D22A, NSRP1, COL11A1,
FAM234A, ZNF789, RORA, TIAM2, LINC00303, KCNAB2, SDK1, ZNF667, ADAMTS17, LYN, ANK3, SARNP, PDE7B, OSMR, MVB12A, CCDC146, SLC38A7, ADAM19, SP100, NTRK3, FRMD4A, ABCA1, SOAT1, ESRRG, IPO8,
AFF3, SLC26A5, CATSPERB, AUH, FOXK1, PIK3CB, CAMKMT, SLC39A11, LSM4, MSH2, ME2, APOC1, STK32B, SERPINE2, FLJ46010, IFT80, RPGRIP1L, GABRG3, DLGAP1, SVEP1, ATP10B, EEF1DP3, FREM1, CTDSPL, FMNL2,
BTBD10, PDSS1, KCNK12, ATP8A2, GOLGB1, ARID5B, ATP10A, OTOGL, ABCA13, ARHGEF18, FLT1, CLVS1, NMT1, CCM2, DTWD2, DCAKD, FAM13A, NALF1, EXOC4, FYB1, SPATA2L, LIN28B, TM7SF2, ECI2, CPN2,
GABRR2, TRRAP, C8orf34, TPM4, WIPF1, ZAN, SLC28A1, PCAT4, WWP2, PDE4D, ESPL1, MYB, SLC17A3, LRP1B, TFRC, SPTA1, CNTN4, AAAS

Gene set: abnormal bone structure
Any anomaly in the composite material or the layered arrangement of the bony skeleton. (Human Phenotype Ontology, HP_0003330)
Link: http://jjwanglab.org/gwasdb/gwasdb2/gwasdb2/go_trait/HP:0003330
